Organism: Homo sapiens
Source: miEAA, miRTarBase mature

microRNAs (2):
hsa-miR-124-3p, hsa-miR-181b-5p

microRNA set: GRIA2
